microRNA set: ITFG1
Species: Homo sapiens
Database: miEAA, miRTarBase mature

microRNAs (2):
- hsa-miR-23b-3p
- hsa-miR-26b-5p
